Organism: Homo sapiens
Source: miEAA, KEGG mature

microRNAs (1582):
hsa-let-7a-2-3p, hsa-let-7a-3p, hsa-let-7a-5p, hsa-let-7b-3p, hsa-let-7b-5p, hsa-let-7c-3p, hsa-let-7c-5p, hsa-let-7d-3p, hsa-let-7d-5p, hsa-let-7e-5p, hsa-let-7f-1-3p, hsa-let-7f-2-3p, hsa-let-7f-5p, hsa-let-7g-3p, hsa-let-7g-5p, hsa-let-7i-5p, hsa-miR-1-3p, hsa-miR-1-5p, hsa-miR-100-3p, hsa-miR-100-5p, hsa-miR-101-3p, hsa-miR-101-5p, hsa-miR-103a-2-5p, hsa-miR-103a-3p, hsa-miR-105-5p,
hsa-miR-106a-3p, hsa-miR-106a-5p, hsa-miR-106b-3p, hsa-miR-106b-5p, hsa-miR-107, hsa-miR-10a-3p, hsa-miR-10a-5p, hsa-miR-10b-3p, hsa-miR-10b-5p, hsa-miR-1178-3p, hsa-miR-1179, hsa-miR-1180-3p, hsa-miR-1184, hsa-miR-1185-1-3p, hsa-miR-1185-2-3p, hsa-miR-1202, hsa-miR-1205, hsa-miR-1206, hsa-miR-1207-5p, hsa-miR-1208, hsa-miR-122-3p, hsa-miR-122-5p, hsa-miR-1224-3p, hsa-miR-1225-3p, hsa-miR-1226-3p,
hsa-miR-1226-5p, hsa-miR-1227-3p, hsa-miR-1227-5p, hsa-miR-1228-3p, hsa-miR-1229-3p, hsa-miR-122b-5p, hsa-miR-1231, hsa-miR-1233-3p, hsa-miR-1233-5p, hsa-miR-1236-3p, hsa-miR-1237-5p, hsa-miR-1238-5p, hsa-miR-124-3p, hsa-miR-1244, hsa-miR-1245b-3p, hsa-miR-1247-3p, hsa-miR-1249-5p, hsa-miR-1251-3p, hsa-miR-1252-3p, hsa-miR-1252-5p, hsa-miR-1253, hsa-miR-1255a, hsa-miR-1255b-2-3p, hsa-miR-1255b-5p, hsa-miR-125a-5p,
hsa-miR-125b-2-3p, hsa-miR-125b-5p, hsa-miR-126-3p, hsa-miR-126-5p, hsa-miR-1260a, hsa-miR-1260b, hsa-miR-1262, hsa-miR-1264, hsa-miR-1266-3p, hsa-miR-1266-5p, hsa-miR-1267, hsa-miR-1269b, hsa-miR-127-5p, hsa-miR-1270, hsa-miR-1272, hsa-miR-1273h-5p, hsa-miR-1275, hsa-miR-1276, hsa-miR-1277-5p, hsa-miR-1278, hsa-miR-128-1-5p, hsa-miR-128-2-5p, hsa-miR-128-3p, hsa-miR-1281, hsa-miR-1283,
hsa-miR-1284, hsa-miR-1285-3p, hsa-miR-1285-5p, hsa-miR-1287-3p, hsa-miR-1287-5p, hsa-miR-1288-5p, hsa-miR-129-5p, hsa-miR-1291, hsa-miR-1292-5p, hsa-miR-1295b-3p, hsa-miR-1295b-5p, hsa-miR-1296-5p, hsa-miR-1297, hsa-miR-1298-5p, hsa-miR-1301-3p, hsa-miR-1302, hsa-miR-1303, hsa-miR-1304-3p, hsa-miR-1305, hsa-miR-1306-3p, hsa-miR-1306-5p, hsa-miR-1307-3p, hsa-miR-130a-3p, hsa-miR-130b-3p, hsa-miR-130b-5p,
hsa-miR-132-3p, hsa-miR-1321, hsa-miR-1322, hsa-miR-1323, hsa-miR-1324, hsa-miR-134-3p, hsa-miR-134-5p, hsa-miR-1343-3p, hsa-miR-1343-5p, hsa-miR-136-3p, hsa-miR-136-5p, hsa-miR-137-3p, hsa-miR-138-2-3p, hsa-miR-139-3p, hsa-miR-140-5p, hsa-miR-141-5p, hsa-miR-142-3p, hsa-miR-142-5p, hsa-miR-143-5p, hsa-miR-144-3p, hsa-miR-145-3p, hsa-miR-145-5p, hsa-miR-1468-3p, hsa-miR-1468-5p, hsa-miR-146a-5p,
hsa-miR-146b-3p, hsa-miR-146b-5p, hsa-miR-148a-5p, hsa-miR-148b-3p, hsa-miR-148b-5p, hsa-miR-149-3p, hsa-miR-149-5p, hsa-miR-150-5p, hsa-miR-151a-5p, hsa-miR-153-5p, hsa-miR-1537-5p, hsa-miR-1538, hsa-miR-155-5p, hsa-miR-15a-3p, hsa-miR-15a-5p, hsa-miR-15b-5p, hsa-miR-16-1-3p, hsa-miR-16-5p, hsa-miR-17-5p, hsa-miR-181a-5p, hsa-miR-181b-5p, hsa-miR-181c-5p, hsa-miR-181d-5p, hsa-miR-182-5p, hsa-miR-1827,
hsa-miR-183-3p, hsa-miR-183-5p, hsa-miR-185-3p, hsa-miR-186-3p, hsa-miR-186-5p, hsa-miR-187-5p, hsa-miR-188-3p, hsa-miR-188-5p, hsa-miR-18a-3p, hsa-miR-18a-5p, hsa-miR-1908-3p, hsa-miR-1909-3p, hsa-miR-190a-3p, hsa-miR-190a-5p, hsa-miR-190b-5p, hsa-miR-191-5p, hsa-miR-1910-3p, hsa-miR-1910-5p, hsa-miR-1911-3p, hsa-miR-1912-3p, hsa-miR-1913, hsa-miR-1914-3p, hsa-miR-1914-5p, hsa-miR-1915-3p, hsa-miR-192-5p,
hsa-miR-193a-3p, hsa-miR-193a-5p, hsa-miR-193b-3p, hsa-miR-193b-5p, hsa-miR-194-3p, hsa-miR-194-5p, hsa-miR-195-5p, hsa-miR-196a-3p, hsa-miR-196a-5p, hsa-miR-196b-5p, hsa-miR-197-3p, hsa-miR-1976, hsa-miR-198, hsa-miR-199a-3p, hsa-miR-199b-3p, hsa-miR-19a-3p, hsa-miR-19a-5p, hsa-miR-19b-1-5p, hsa-miR-19b-2-5p, hsa-miR-19b-3p, hsa-miR-200b-3p, hsa-miR-200c-5p, hsa-miR-202-3p, hsa-miR-202-5p, hsa-miR-203a-5p,
hsa-miR-203b-3p, hsa-miR-203b-5p, hsa-miR-204-3p, hsa-miR-205-3p, hsa-miR-205-5p, hsa-miR-2052, hsa-miR-2053, hsa-miR-206, hsa-miR-20a-5p, hsa-miR-20b-3p, hsa-miR-20b-5p, hsa-miR-21-5p, hsa-miR-210-3p, hsa-miR-211-3p, hsa-miR-2113, hsa-miR-2114-3p, hsa-miR-2115-3p, hsa-miR-2117, hsa-miR-212-3p, hsa-miR-212-5p, hsa-miR-214-5p, hsa-miR-215-5p, hsa-miR-216a-3p, hsa-miR-216a-5p, hsa-miR-216b-5p,
hsa-miR-217-5p, hsa-miR-218-2-3p, hsa-miR-218-5p, hsa-miR-219a-1-3p, hsa-miR-219a-2-3p, hsa-miR-219b-3p, hsa-miR-22-3p, hsa-miR-22-5p, hsa-miR-221-3p, hsa-miR-221-5p, hsa-miR-222-3p, hsa-miR-222-5p, hsa-miR-223-5p, hsa-miR-224-5p, hsa-miR-2276-3p, hsa-miR-2278, hsa-miR-2355-3p, hsa-miR-2355-5p, hsa-miR-23a-3p, hsa-miR-23a-5p, hsa-miR-23b-3p, hsa-miR-23b-5p, hsa-miR-24-3p, hsa-miR-2467-3p, hsa-miR-25-3p,
hsa-miR-25-5p, hsa-miR-2681-3p, hsa-miR-2682-3p, hsa-miR-26a-1-3p, hsa-miR-26a-2-3p, hsa-miR-26a-5p, hsa-miR-26b-5p, hsa-miR-27a-3p, hsa-miR-27a-5p, hsa-miR-27b-3p, hsa-miR-27b-5p, hsa-miR-28-5p, hsa-miR-2861, hsa-miR-2909, hsa-miR-296-3p, hsa-miR-296-5p, hsa-miR-297, hsa-miR-299-3p, hsa-miR-299-5p, hsa-miR-29a-3p, hsa-miR-29b-1-5p, hsa-miR-29b-2-5p, hsa-miR-29c-3p, hsa-miR-300, hsa-miR-301a-3p,
hsa-miR-301b-3p, hsa-miR-302a-3p, hsa-miR-302a-5p, hsa-miR-302b-3p, hsa-miR-302c-3p, hsa-miR-302c-5p, hsa-miR-302d-3p, hsa-miR-302e, hsa-miR-3064-3p, hsa-miR-3064-5p, hsa-miR-3065-3p, hsa-miR-3065-5p, hsa-miR-3074-3p, hsa-miR-30a-3p, hsa-miR-30a-5p, hsa-miR-30b-3p, hsa-miR-30b-5p, hsa-miR-30c-1-3p, hsa-miR-30c-2-3p, hsa-miR-30c-5p, hsa-miR-30d-3p, hsa-miR-30d-5p, hsa-miR-30e-3p, hsa-miR-30e-5p, hsa-miR-31-3p,
hsa-miR-31-5p, hsa-miR-3115, hsa-miR-3116, hsa-miR-3117-5p, hsa-miR-3118, hsa-miR-3120-3p, hsa-miR-3122, hsa-miR-3125, hsa-miR-3127-3p, hsa-miR-3127-5p, hsa-miR-3129-3p, hsa-miR-3129-5p, hsa-miR-3130-3p, hsa-miR-3130-5p, hsa-miR-3133, hsa-miR-3135b, hsa-miR-3136-3p, hsa-miR-3137, hsa-miR-3139, hsa-miR-3140-3p, hsa-miR-3144-5p, hsa-miR-3145-5p, hsa-miR-3147, hsa-miR-3148, hsa-miR-3150a-3p,
hsa-miR-3150a-5p, hsa-miR-3150b-3p, hsa-miR-3150b-5p, hsa-miR-3153, hsa-miR-3154, hsa-miR-3155a, hsa-miR-3155b, hsa-miR-3156-3p, hsa-miR-3156-5p, hsa-miR-3157-5p, hsa-miR-3158-3p, hsa-miR-3160-3p, hsa-miR-3161, hsa-miR-3162-3p, hsa-miR-3163, hsa-miR-3165, hsa-miR-3166, hsa-miR-3169, hsa-miR-3170, hsa-miR-3173-5p, hsa-miR-3174, hsa-miR-3175, hsa-miR-3176, hsa-miR-3178, hsa-miR-3179,
hsa-miR-3180-5p, hsa-miR-3183, hsa-miR-3184-5p, hsa-miR-3186-3p, hsa-miR-3187-3p, hsa-miR-3187-5p, hsa-miR-3189-3p, hsa-miR-3190-3p, hsa-miR-3190-5p, hsa-miR-3191-5p, hsa-miR-3192-3p, hsa-miR-3192-5p, hsa-miR-3194-3p, hsa-miR-3194-5p, hsa-miR-3198, hsa-miR-3199, hsa-miR-32-3p, hsa-miR-32-5p, hsa-miR-3202, hsa-miR-320a-3p, hsa-miR-320b, hsa-miR-320c, hsa-miR-320d, hsa-miR-320e, hsa-miR-323a-3p,
hsa-miR-323a-5p, hsa-miR-324-3p, hsa-miR-324-5p, hsa-miR-325, hsa-miR-326, hsa-miR-328-3p, hsa-miR-329-3p, hsa-miR-329-5p, hsa-miR-330-3p, hsa-miR-330-5p, hsa-miR-331-3p, hsa-miR-335-3p, hsa-miR-335-5p, hsa-miR-337-3p, hsa-miR-338-5p, hsa-miR-339-5p, hsa-miR-33a-3p, hsa-miR-33a-5p, hsa-miR-340-3p, hsa-miR-340-5p, hsa-miR-342-3p, hsa-miR-342-5p, hsa-miR-345-5p, hsa-miR-346, hsa-miR-34a-3p,
hsa-miR-34a-5p, hsa-miR-34b-3p, hsa-miR-34b-5p, hsa-miR-34c-3p, hsa-miR-34c-5p, hsa-miR-3529-3p, hsa-miR-3529-5p, hsa-miR-3606-3p, hsa-miR-3606-5p, hsa-miR-3609, hsa-miR-361-5p, hsa-miR-3611, hsa-miR-3612, hsa-miR-3613-3p, hsa-miR-3613-5p, hsa-miR-3614-3p, hsa-miR-3614-5p, hsa-miR-3617-5p, hsa-miR-362-3p, hsa-miR-362-5p, hsa-miR-3622a-3p, hsa-miR-3622a-5p, hsa-miR-3622b-3p, hsa-miR-3622b-5p, hsa-miR-363-3p,
hsa-miR-363-5p, hsa-miR-3646, hsa-miR-3649, hsa-miR-3650, hsa-miR-3651, hsa-miR-3652, hsa-miR-365a-3p, hsa-miR-365a-5p, hsa-miR-365b-3p, hsa-miR-365b-5p, hsa-miR-3660, hsa-miR-3662, hsa-miR-3663-5p, hsa-miR-3664-5p, hsa-miR-3665, hsa-miR-3666, hsa-miR-3667-3p, hsa-miR-3668, hsa-miR-367-3p, hsa-miR-367-5p, hsa-miR-3671, hsa-miR-3672, hsa-miR-3674, hsa-miR-3675-3p, hsa-miR-3678-3p,
hsa-miR-3679-3p, hsa-miR-3680-3p, hsa-miR-3681-3p, hsa-miR-3682-3p, hsa-miR-3689a-3p, hsa-miR-3689a-5p, hsa-miR-3689b-3p, hsa-miR-3689b-5p, hsa-miR-3689c, hsa-miR-3689d, hsa-miR-3689e, hsa-miR-3689f, hsa-miR-3691-3p, hsa-miR-3692-3p, hsa-miR-370-3p, hsa-miR-370-5p, hsa-miR-3714, hsa-miR-371a-5p, hsa-miR-371b-5p, hsa-miR-372-3p, hsa-miR-372-5p, hsa-miR-373-3p, hsa-miR-373-5p, hsa-miR-374a-3p, hsa-miR-374a-5p,
hsa-miR-374b-5p, hsa-miR-375-3p, hsa-miR-376a-2-5p, hsa-miR-376a-3p, hsa-miR-376a-5p, hsa-miR-376b-3p, hsa-miR-376c-3p, hsa-miR-377-3p, hsa-miR-377-5p, hsa-miR-378a-3p, hsa-miR-378a-5p, hsa-miR-378g, hsa-miR-379-5p, hsa-miR-380-3p, hsa-miR-380-5p, hsa-miR-381-3p, hsa-miR-382-5p, hsa-miR-383-3p, hsa-miR-383-5p, hsa-miR-3907, hsa-miR-3908, hsa-miR-3911, hsa-miR-3913-5p, hsa-miR-3916, hsa-miR-3918,
hsa-miR-3922-3p, hsa-miR-3922-5p, hsa-miR-3923, hsa-miR-3924, hsa-miR-3926, hsa-miR-3929, hsa-miR-3935, hsa-miR-3936, hsa-miR-3940-5p, hsa-miR-3941, hsa-miR-3942-3p, hsa-miR-3943, hsa-miR-3945, hsa-miR-3972, hsa-miR-3973, hsa-miR-3976, hsa-miR-3978, hsa-miR-409-3p, hsa-miR-410-3p, hsa-miR-411-5p, hsa-miR-412-3p, hsa-miR-421, hsa-miR-423-3p, hsa-miR-423-5p, hsa-miR-424-3p,
hsa-miR-424-5p, hsa-miR-425-3p, hsa-miR-425-5p, hsa-miR-4251, hsa-miR-4252, hsa-miR-4255, hsa-miR-4256, hsa-miR-4257, hsa-miR-4258, hsa-miR-4261, hsa-miR-4262, hsa-miR-4265, hsa-miR-4267, hsa-miR-4268, hsa-miR-4269, hsa-miR-4270, hsa-miR-4271, hsa-miR-4272, hsa-miR-4273, hsa-miR-4277, hsa-miR-4278, hsa-miR-4279, hsa-miR-4282, hsa-miR-4283, hsa-miR-4284,
hsa-miR-4287, hsa-miR-4289, hsa-miR-4292, hsa-miR-4293, hsa-miR-4294, hsa-miR-4295, hsa-miR-4296, hsa-miR-4297, hsa-miR-4298, hsa-miR-4300, hsa-miR-4301, hsa-miR-4307, hsa-miR-4309, hsa-miR-431-5p, hsa-miR-4310, hsa-miR-4311, hsa-miR-4312, hsa-miR-4314, hsa-miR-4318, hsa-miR-4319, hsa-miR-432-5p, hsa-miR-4321, hsa-miR-4322, hsa-miR-4324, hsa-miR-4325,
hsa-miR-4326, hsa-miR-4328, hsa-miR-4330, hsa-miR-4418, hsa-miR-4421, hsa-miR-4422, hsa-miR-4423-5p, hsa-miR-4424, hsa-miR-4425, hsa-miR-4426, hsa-miR-4428, hsa-miR-4429, hsa-miR-4430, hsa-miR-4432, hsa-miR-4433a-3p, hsa-miR-4433b-3p, hsa-miR-4434, hsa-miR-4435, hsa-miR-4436a, hsa-miR-4436b-3p, hsa-miR-4436b-5p, hsa-miR-4437, hsa-miR-4438, hsa-miR-4441, hsa-miR-4442,
hsa-miR-4444, hsa-miR-4446-5p, hsa-miR-4447, hsa-miR-4452, hsa-miR-4454, hsa-miR-4455, hsa-miR-4456, hsa-miR-4457, hsa-miR-4458, hsa-miR-4460, hsa-miR-4465, hsa-miR-4466, hsa-miR-4468, hsa-miR-4469, hsa-miR-4470, hsa-miR-4472, hsa-miR-4475, hsa-miR-4476, hsa-miR-4477a, hsa-miR-4478, hsa-miR-448, hsa-miR-4481, hsa-miR-4482-3p, hsa-miR-4482-5p, hsa-miR-4485-5p,
hsa-miR-4486, hsa-miR-4487, hsa-miR-4488, hsa-miR-4489, hsa-miR-4490, hsa-miR-4491, hsa-miR-4492, hsa-miR-4495, hsa-miR-4496, hsa-miR-4498, hsa-miR-449a, hsa-miR-449b-5p, hsa-miR-4500, hsa-miR-4503, hsa-miR-4504, hsa-miR-4505, hsa-miR-4507, hsa-miR-4508, hsa-miR-450a-1-3p, hsa-miR-450a-5p, hsa-miR-450b-3p, hsa-miR-450b-5p, hsa-miR-4510, hsa-miR-4511, hsa-miR-4514,
hsa-miR-4516, hsa-miR-4517, hsa-miR-4518, hsa-miR-451b, hsa-miR-452-3p, hsa-miR-4522, hsa-miR-4524a-3p, hsa-miR-4524a-5p, hsa-miR-4524b-3p, hsa-miR-4524b-5p, hsa-miR-4525, hsa-miR-4526, hsa-miR-4529-5p, hsa-miR-4531, hsa-miR-4533, hsa-miR-4536-3p, hsa-miR-4537, hsa-miR-4539, hsa-miR-454-3p, hsa-miR-454-5p, hsa-miR-4540, hsa-miR-455-3p, hsa-miR-4632-3p, hsa-miR-4632-5p, hsa-miR-4633-3p,
hsa-miR-4634, hsa-miR-4638-5p, hsa-miR-4639-3p, hsa-miR-4639-5p, hsa-miR-4640-3p, hsa-miR-4640-5p, hsa-miR-4641, hsa-miR-4643, hsa-miR-4645-3p, hsa-miR-4645-5p, hsa-miR-4646-5p, hsa-miR-4647, hsa-miR-4648, hsa-miR-4649-3p, hsa-miR-4649-5p, hsa-miR-4651, hsa-miR-4652-3p, hsa-miR-4653-3p, hsa-miR-4654, hsa-miR-4657, hsa-miR-4659a-5p, hsa-miR-4659b-5p, hsa-miR-466, hsa-miR-4661-5p, hsa-miR-4662a-5p,
hsa-miR-4662b, hsa-miR-4663, hsa-miR-4664-5p, hsa-miR-4665-3p, hsa-miR-4665-5p, hsa-miR-4666a-3p, hsa-miR-4666a-5p, hsa-miR-4667-3p, hsa-miR-4668-3p, hsa-miR-4668-5p, hsa-miR-4670-3p, hsa-miR-4671-3p, hsa-miR-4672, hsa-miR-4673, hsa-miR-4674, hsa-miR-4675, hsa-miR-4676-5p, hsa-miR-4677-3p, hsa-miR-4677-5p, hsa-miR-4679, hsa-miR-4680-5p, hsa-miR-4681, hsa-miR-4682, hsa-miR-4683, hsa-miR-4684-5p,
hsa-miR-4685-3p, hsa-miR-4685-5p, hsa-miR-4687-5p, hsa-miR-4688, hsa-miR-4690-3p, hsa-miR-4691-5p, hsa-miR-4692, hsa-miR-4695-5p, hsa-miR-4696, hsa-miR-4697-5p, hsa-miR-4698, hsa-miR-4699-3p, hsa-miR-4699-5p, hsa-miR-4700-3p, hsa-miR-4701-3p, hsa-miR-4701-5p, hsa-miR-4703-3p, hsa-miR-4704-5p, hsa-miR-4705, hsa-miR-4706, hsa-miR-4707-5p, hsa-miR-4708-3p, hsa-miR-4708-5p, hsa-miR-4709-3p, hsa-miR-4709-5p,
hsa-miR-4711-5p, hsa-miR-4714-5p, hsa-miR-4715-3p, hsa-miR-4716-3p, hsa-miR-4716-5p, hsa-miR-4717-3p, hsa-miR-4717-5p, hsa-miR-4718, hsa-miR-4719, hsa-miR-4720-3p, hsa-miR-4721, hsa-miR-4722-3p, hsa-miR-4722-5p, hsa-miR-4723-3p, hsa-miR-4723-5p, hsa-miR-4724-3p, hsa-miR-4724-5p, hsa-miR-4725-3p, hsa-miR-4726-3p, hsa-miR-4726-5p, hsa-miR-4728-3p, hsa-miR-4728-5p, hsa-miR-4729, hsa-miR-4731-3p, hsa-miR-4731-5p,
hsa-miR-4732-5p, hsa-miR-4733-3p, hsa-miR-4735-5p, hsa-miR-4736, hsa-miR-4738-3p, hsa-miR-4738-5p, hsa-miR-4739, hsa-miR-4741, hsa-miR-4742-5p, hsa-miR-4743-3p, hsa-miR-4743-5p, hsa-miR-4745-3p, hsa-miR-4745-5p, hsa-miR-4746-3p, hsa-miR-4747-3p, hsa-miR-4747-5p, hsa-miR-4749-5p, hsa-miR-4751, hsa-miR-4753-3p, hsa-miR-4755-3p, hsa-miR-4756-5p, hsa-miR-4757-5p, hsa-miR-4758-5p, hsa-miR-4759, hsa-miR-4760-5p,
hsa-miR-4761-3p, hsa-miR-4762-3p, hsa-miR-4762-5p, hsa-miR-4763-3p, hsa-miR-4766-5p, hsa-miR-4767, hsa-miR-4768-3p, hsa-miR-4768-5p, hsa-miR-4769-5p, hsa-miR-4772-3p, hsa-miR-4772-5p, hsa-miR-4773, hsa-miR-4775, hsa-miR-4776-3p, hsa-miR-4777-5p, hsa-miR-4778-3p, hsa-miR-4781-3p, hsa-miR-4784, hsa-miR-4786-3p, hsa-miR-4786-5p, hsa-miR-4789-3p, hsa-miR-4789-5p, hsa-miR-4793-3p, hsa-miR-4794, hsa-miR-4795-3p,
hsa-miR-4796-3p, hsa-miR-4797-3p, hsa-miR-4797-5p, hsa-miR-4798-3p, hsa-miR-4801, hsa-miR-4802-3p, hsa-miR-4802-5p, hsa-miR-4803, hsa-miR-4804-3p, hsa-miR-483-3p, hsa-miR-483-5p, hsa-miR-484, hsa-miR-485-3p, hsa-miR-485-5p, hsa-miR-486-3p, hsa-miR-486-5p, hsa-miR-488-3p, hsa-miR-489-3p, hsa-miR-490-3p, hsa-miR-490-5p, hsa-miR-493-3p, hsa-miR-493-5p, hsa-miR-494-3p, hsa-miR-495-3p, hsa-miR-495-5p,
hsa-miR-496, hsa-miR-497-3p, hsa-miR-497-5p, hsa-miR-498-5p, hsa-miR-4999-5p, hsa-miR-499a-5p, hsa-miR-5000-3p, hsa-miR-5000-5p, hsa-miR-5001-3p, hsa-miR-5001-5p, hsa-miR-5002-5p, hsa-miR-5003-3p, hsa-miR-5003-5p, hsa-miR-5006-5p, hsa-miR-5007-3p, hsa-miR-5007-5p, hsa-miR-5008-3p, hsa-miR-5009-3p, hsa-miR-500a-3p, hsa-miR-500a-5p, hsa-miR-500b-3p, hsa-miR-500b-5p, hsa-miR-501-3p, hsa-miR-501-5p, hsa-miR-5010-3p,
hsa-miR-5010-5p, hsa-miR-5011-5p, hsa-miR-502-3p, hsa-miR-502-5p, hsa-miR-503-3p, hsa-miR-503-5p, hsa-miR-504-3p, hsa-miR-504-5p, hsa-miR-505-3p, hsa-miR-505-5p, hsa-miR-506-5p, hsa-miR-507, hsa-miR-508-3p, hsa-miR-508-5p, hsa-miR-5087, hsa-miR-5088-3p, hsa-miR-5089-3p, hsa-miR-5089-5p, hsa-miR-509-3-5p, hsa-miR-509-5p, hsa-miR-5090, hsa-miR-5093, hsa-miR-5094, hsa-miR-5100, hsa-miR-511-3p,
hsa-miR-512-3p, hsa-miR-513a-3p, hsa-miR-513a-5p, hsa-miR-513b-5p, hsa-miR-513c-3p, hsa-miR-514a-5p, hsa-miR-517a-3p, hsa-miR-517b-3p, hsa-miR-517c-3p, hsa-miR-5186, hsa-miR-5189-5p, hsa-miR-518a-3p, hsa-miR-518a-5p, hsa-miR-518b, hsa-miR-518c-3p, hsa-miR-518c-5p, hsa-miR-518d-3p, hsa-miR-518d-5p, hsa-miR-518e-5p, hsa-miR-518f-3p, hsa-miR-518f-5p, hsa-miR-5190, hsa-miR-5193, hsa-miR-5194, hsa-miR-5195-3p,
hsa-miR-5195-5p, hsa-miR-5196-5p, hsa-miR-5197-3p, hsa-miR-5197-5p, hsa-miR-519a-3p, hsa-miR-519a-5p, hsa-miR-519b-3p, hsa-miR-519b-5p, hsa-miR-519c-3p, hsa-miR-519c-5p, hsa-miR-519d-3p, hsa-miR-520a-3p, hsa-miR-520b-3p, hsa-miR-520c-3p, hsa-miR-520c-5p, hsa-miR-520d-3p, hsa-miR-520d-5p, hsa-miR-520e-3p, hsa-miR-520g-3p, hsa-miR-520g-5p, hsa-miR-520h, hsa-miR-522-5p, hsa-miR-523-5p, hsa-miR-524-5p, hsa-miR-526a-5p,
hsa-miR-526b-3p, hsa-miR-527, hsa-miR-532-3p, hsa-miR-532-5p, hsa-miR-539-3p, hsa-miR-539-5p, hsa-miR-541-3p, hsa-miR-542-3p, hsa-miR-542-5p, hsa-miR-543, hsa-miR-544a, hsa-miR-544b, hsa-miR-545-3p, hsa-miR-545-5p, hsa-miR-548a-5p, hsa-miR-548aa, hsa-miR-548ab, hsa-miR-548ac, hsa-miR-548ad-5p, hsa-miR-548ae-3p, hsa-miR-548ae-5p, hsa-miR-548ag, hsa-miR-548ah-3p, hsa-miR-548ah-5p, hsa-miR-548ai,
hsa-miR-548aj-3p, hsa-miR-548aj-5p, hsa-miR-548ak, hsa-miR-548am-3p, hsa-miR-548am-5p, hsa-miR-548ap-3p, hsa-miR-548ap-5p, hsa-miR-548aq-3p, hsa-miR-548aq-5p, hsa-miR-548ar-5p, hsa-miR-548as-3p, hsa-miR-548as-5p, hsa-miR-548at-3p, hsa-miR-548at-5p, hsa-miR-548au-3p, hsa-miR-548au-5p, hsa-miR-548av-3p, hsa-miR-548av-5p, hsa-miR-548aw, hsa-miR-548ay-3p, hsa-miR-548ay-5p, hsa-miR-548b-3p, hsa-miR-548b-5p, hsa-miR-548ba, hsa-miR-548bb-3p,
hsa-miR-548bb-5p, hsa-miR-548c-3p, hsa-miR-548c-5p, hsa-miR-548d-3p, hsa-miR-548d-5p, hsa-miR-548e-5p, hsa-miR-548f-5p, hsa-miR-548g-3p, hsa-miR-548g-5p, hsa-miR-548h-3p, hsa-miR-548h-5p, hsa-miR-548i, hsa-miR-548j-3p, hsa-miR-548j-5p, hsa-miR-548k, hsa-miR-548l, hsa-miR-548m, hsa-miR-548n, hsa-miR-548o-3p, hsa-miR-548o-5p, hsa-miR-548p, hsa-miR-548q, hsa-miR-548s, hsa-miR-548t-3p, hsa-miR-548u,
hsa-miR-548v, hsa-miR-548w, hsa-miR-548x-3p, hsa-miR-548x-5p, hsa-miR-548y, hsa-miR-548z, hsa-miR-550a-3p, hsa-miR-550b-2-5p, hsa-miR-550b-3p, hsa-miR-551b-5p, hsa-miR-552-5p, hsa-miR-555, hsa-miR-557, hsa-miR-5571-5p, hsa-miR-5572, hsa-miR-558, hsa-miR-5580-3p, hsa-miR-5581-3p, hsa-miR-5581-5p, hsa-miR-5582-3p, hsa-miR-5583-5p, hsa-miR-5584-5p, hsa-miR-5585-5p, hsa-miR-5586-5p, hsa-miR-5587-3p,
hsa-miR-5587-5p, hsa-miR-5588-3p, hsa-miR-5589-3p, hsa-miR-5589-5p, hsa-miR-559, hsa-miR-5590-3p, hsa-miR-5590-5p, hsa-miR-5591-5p, hsa-miR-561-3p, hsa-miR-562, hsa-miR-563, hsa-miR-567, hsa-miR-5680, hsa-miR-5681a, hsa-miR-5683, hsa-miR-5685, hsa-miR-5687, hsa-miR-5688, hsa-miR-5689, hsa-miR-5690, hsa-miR-5691, hsa-miR-5692a, hsa-miR-5692b, hsa-miR-5692c, hsa-miR-5693,
hsa-miR-5694, hsa-miR-5696, hsa-miR-5697, hsa-miR-5698, hsa-miR-5699-3p, hsa-miR-570-3p, hsa-miR-570-5p, hsa-miR-5700, hsa-miR-5701, hsa-miR-5703, hsa-miR-5704, hsa-miR-571, hsa-miR-575, hsa-miR-576-3p, hsa-miR-577, hsa-miR-578, hsa-miR-5787, hsa-miR-579-3p, hsa-miR-580-3p, hsa-miR-580-5p, hsa-miR-581, hsa-miR-582-3p, hsa-miR-583, hsa-miR-584-3p, hsa-miR-584-5p,
hsa-miR-587, hsa-miR-588, hsa-miR-589-5p, hsa-miR-590-3p, hsa-miR-593-3p, hsa-miR-593-5p, hsa-miR-595, hsa-miR-597-3p, hsa-miR-599, hsa-miR-603, hsa-miR-605-3p, hsa-miR-605-5p, hsa-miR-606, hsa-miR-607, hsa-miR-6071, hsa-miR-6072, hsa-miR-6073, hsa-miR-6074, hsa-miR-6077, hsa-miR-6079, hsa-miR-608, hsa-miR-6080, hsa-miR-6083, hsa-miR-6086, hsa-miR-6089,
hsa-miR-6090, hsa-miR-612, hsa-miR-6124, hsa-miR-6127, hsa-miR-6129, hsa-miR-613, hsa-miR-6130, hsa-miR-6131, hsa-miR-6132, hsa-miR-6133, hsa-miR-615-3p, hsa-miR-616-5p, hsa-miR-619-5p, hsa-miR-620, hsa-miR-622, hsa-miR-625-3p, hsa-miR-625-5p, hsa-miR-627-3p, hsa-miR-627-5p, hsa-miR-628-3p, hsa-miR-630, hsa-miR-634, hsa-miR-636, hsa-miR-641, hsa-miR-642a-3p,
hsa-miR-642b-3p, hsa-miR-643, hsa-miR-646, hsa-miR-647, hsa-miR-649, hsa-miR-6499-3p, hsa-miR-6499-5p, hsa-miR-650, hsa-miR-6500-3p, hsa-miR-6500-5p, hsa-miR-6501-3p, hsa-miR-6501-5p, hsa-miR-6503-3p, hsa-miR-6504-3p, hsa-miR-6504-5p, hsa-miR-6505-3p, hsa-miR-6505-5p, hsa-miR-6506-5p, hsa-miR-6507-3p, hsa-miR-6507-5p, hsa-miR-6508-3p, hsa-miR-6509-3p, hsa-miR-6509-5p, hsa-miR-6510-3p, hsa-miR-6510-5p,
hsa-miR-6511a-3p, hsa-miR-6511a-5p, hsa-miR-6511b-3p, hsa-miR-6511b-5p, hsa-miR-6512-3p, hsa-miR-6512-5p, hsa-miR-6513-3p, hsa-miR-6513-5p, hsa-miR-6514-3p, hsa-miR-6514-5p, hsa-miR-6515-3p, hsa-miR-6516-3p, hsa-miR-6516-5p, hsa-miR-652-3p, hsa-miR-653-5p, hsa-miR-654-3p, hsa-miR-654-5p, hsa-miR-655-5p, hsa-miR-657, hsa-miR-658, hsa-miR-659-5p, hsa-miR-660-3p, hsa-miR-660-5p, hsa-miR-661, hsa-miR-663b,
hsa-miR-664a-3p, hsa-miR-664a-5p, hsa-miR-664b-3p, hsa-miR-665, hsa-miR-668-3p, hsa-miR-668-5p, hsa-miR-670-3p, hsa-miR-670-5p, hsa-miR-671-5p, hsa-miR-6715a-3p, hsa-miR-6715b-3p, hsa-miR-6715b-5p, hsa-miR-6718-5p, hsa-miR-6719-3p, hsa-miR-6720-3p, hsa-miR-6720-5p, hsa-miR-6721-5p, hsa-miR-6722-3p, hsa-miR-6724-5p, hsa-miR-6726-5p, hsa-miR-6727-3p, hsa-miR-6728-5p, hsa-miR-6729-3p, hsa-miR-6729-5p, hsa-miR-6730-3p,
hsa-miR-6731-3p, hsa-miR-6731-5p, hsa-miR-6732-3p, hsa-miR-6733-5p, hsa-miR-6734-3p, hsa-miR-6734-5p, hsa-miR-6735-3p, hsa-miR-6735-5p, hsa-miR-6736-3p, hsa-miR-6736-5p, hsa-miR-6737-3p, hsa-miR-6737-5p, hsa-miR-6738-3p, hsa-miR-6738-5p, hsa-miR-6739-3p, hsa-miR-6739-5p, hsa-miR-6741-3p, hsa-miR-6741-5p, hsa-miR-6742-3p, hsa-miR-6743-5p, hsa-miR-6744-3p, hsa-miR-6744-5p, hsa-miR-6745, hsa-miR-6746-5p, hsa-miR-6747-3p,
hsa-miR-6747-5p, hsa-miR-6748-5p, hsa-miR-6749-3p, hsa-miR-6749-5p, hsa-miR-675-3p, hsa-miR-675-5p, hsa-miR-6750-3p, hsa-miR-6750-5p, hsa-miR-6751-5p, hsa-miR-6752-3p, hsa-miR-6752-5p, hsa-miR-6753-5p, hsa-miR-6754-3p, hsa-miR-6754-5p, hsa-miR-6756-3p, hsa-miR-6756-5p, hsa-miR-6757-3p, hsa-miR-6758-5p, hsa-miR-6759-5p, hsa-miR-676-3p, hsa-miR-676-5p, hsa-miR-6760-3p, hsa-miR-6760-5p, hsa-miR-6761-5p, hsa-miR-6762-5p,
hsa-miR-6763-3p, hsa-miR-6763-5p, hsa-miR-6764-3p, hsa-miR-6764-5p, hsa-miR-6765-3p, hsa-miR-6766-5p, hsa-miR-6768-5p, hsa-miR-6769a-5p, hsa-miR-6769b-3p, hsa-miR-6769b-5p, hsa-miR-6770-5p, hsa-miR-6771-3p, hsa-miR-6771-5p, hsa-miR-6773-3p, hsa-miR-6773-5p, hsa-miR-6774-5p, hsa-miR-6775-3p, hsa-miR-6775-5p, hsa-miR-6776-3p, hsa-miR-6777-3p, hsa-miR-6777-5p, hsa-miR-6778-3p, hsa-miR-6778-5p, hsa-miR-6779-5p, hsa-miR-6780a-5p,
hsa-miR-6780b-5p, hsa-miR-6781-3p, hsa-miR-6781-5p, hsa-miR-6782-5p, hsa-miR-6783-3p, hsa-miR-6783-5p, hsa-miR-6784-3p, hsa-miR-6785-5p, hsa-miR-6786-5p, hsa-miR-6787-3p, hsa-miR-6788-3p, hsa-miR-6788-5p, hsa-miR-6789-3p, hsa-miR-6789-5p, hsa-miR-6791-3p, hsa-miR-6791-5p, hsa-miR-6792-3p, hsa-miR-6792-5p, hsa-miR-6793-3p, hsa-miR-6793-5p, hsa-miR-6794-3p, hsa-miR-6794-5p, hsa-miR-6796-5p, hsa-miR-6797-5p, hsa-miR-6798-5p,
hsa-miR-6799-3p, hsa-miR-6799-5p, hsa-miR-6800-5p, hsa-miR-6801-3p, hsa-miR-6801-5p, hsa-miR-6803-5p, hsa-miR-6805-3p, hsa-miR-6807-3p, hsa-miR-6807-5p, hsa-miR-6808-3p, hsa-miR-6808-5p, hsa-miR-6809-3p, hsa-miR-6809-5p, hsa-miR-6810-3p, hsa-miR-6811-3p, hsa-miR-6811-5p, hsa-miR-6812-5p, hsa-miR-6814-5p, hsa-miR-6815-3p, hsa-miR-6815-5p, hsa-miR-6817-3p, hsa-miR-6818-3p, hsa-miR-6819-3p, hsa-miR-6819-5p, hsa-miR-6821-5p,
hsa-miR-6822-3p, hsa-miR-6822-5p, hsa-miR-6823-3p, hsa-miR-6823-5p, hsa-miR-6824-3p, hsa-miR-6824-5p, hsa-miR-6825-5p, hsa-miR-6826-3p, hsa-miR-6826-5p, hsa-miR-6827-3p, hsa-miR-6827-5p, hsa-miR-6828-3p, hsa-miR-6828-5p, hsa-miR-6829-3p, hsa-miR-6830-5p, hsa-miR-6831-3p, hsa-miR-6832-3p, hsa-miR-6832-5p, hsa-miR-6833-3p, hsa-miR-6833-5p, hsa-miR-6835-3p, hsa-miR-6835-5p, hsa-miR-6836-3p, hsa-miR-6836-5p, hsa-miR-6837-3p,
hsa-miR-6837-5p, hsa-miR-6838-3p, hsa-miR-6838-5p, hsa-miR-6840-3p, hsa-miR-6842-3p, hsa-miR-6842-5p, hsa-miR-6843-3p, hsa-miR-6844, hsa-miR-6845-3p, hsa-miR-6845-5p, hsa-miR-6846-5p, hsa-miR-6848-3p, hsa-miR-6848-5p, hsa-miR-6849-3p, hsa-miR-6851-5p, hsa-miR-6852-5p, hsa-miR-6853-3p, hsa-miR-6855-5p, hsa-miR-6856-3p, hsa-miR-6856-5p, hsa-miR-6858-3p, hsa-miR-6859-5p, hsa-miR-6860, hsa-miR-6862-3p, hsa-miR-6864-3p,
hsa-miR-6865-5p, hsa-miR-6866-3p, hsa-miR-6866-5p, hsa-miR-6867-3p, hsa-miR-6867-5p, hsa-miR-6868-3p, hsa-miR-6868-5p, hsa-miR-6870-5p, hsa-miR-6871-5p, hsa-miR-6872-3p, hsa-miR-6873-3p, hsa-miR-6873-5p, hsa-miR-6874-3p, hsa-miR-6874-5p, hsa-miR-6875-3p, hsa-miR-6876-5p, hsa-miR-6877-3p, hsa-miR-6877-5p, hsa-miR-6878-5p, hsa-miR-6879-5p, hsa-miR-6880-5p, hsa-miR-6882-3p, hsa-miR-6883-3p, hsa-miR-6883-5p, hsa-miR-6884-5p,
hsa-miR-6885-3p, hsa-miR-6886-3p, hsa-miR-6887-3p, hsa-miR-6888-5p, hsa-miR-6889-3p, hsa-miR-6889-5p, hsa-miR-6890-3p, hsa-miR-6890-5p, hsa-miR-6891-3p, hsa-miR-6892-5p, hsa-miR-6893-3p, hsa-miR-6893-5p, hsa-miR-6894-5p, hsa-miR-6895-3p, hsa-miR-6895-5p, hsa-miR-7-1-3p, hsa-miR-7-2-3p, hsa-miR-7-5p, hsa-miR-708-5p, hsa-miR-7106-3p, hsa-miR-7106-5p, hsa-miR-7108-5p, hsa-miR-7110-3p, hsa-miR-7110-5p, hsa-miR-7111-3p,
hsa-miR-7111-5p, hsa-miR-7112-3p, hsa-miR-7113-3p, hsa-miR-7113-5p, hsa-miR-7114-5p, hsa-miR-7151-3p, hsa-miR-7153-5p, hsa-miR-7154-3p, hsa-miR-7155-3p, hsa-miR-7155-5p, hsa-miR-7156-3p, hsa-miR-7156-5p, hsa-miR-7157-3p, hsa-miR-7157-5p, hsa-miR-7158-3p, hsa-miR-7159-3p, hsa-miR-7159-5p, hsa-miR-7160-5p, hsa-miR-7161-3p, hsa-miR-7161-5p, hsa-miR-7162-3p, hsa-miR-744-3p, hsa-miR-744-5p, hsa-miR-758-3p, hsa-miR-758-5p,
hsa-miR-760, hsa-miR-762, hsa-miR-764, hsa-miR-765, hsa-miR-766-3p, hsa-miR-766-5p, hsa-miR-767-5p, hsa-miR-769-3p, hsa-miR-769-5p, hsa-miR-7702, hsa-miR-7703, hsa-miR-7843-3p, hsa-miR-7843-5p, hsa-miR-7845-5p, hsa-miR-7846-3p, hsa-miR-7847-3p, hsa-miR-7850-5p, hsa-miR-7852-3p, hsa-miR-7853-5p, hsa-miR-7855-5p, hsa-miR-7976, hsa-miR-7977, hsa-miR-802, hsa-miR-8052, hsa-miR-8054,
hsa-miR-8055, hsa-miR-8057, hsa-miR-8061, hsa-miR-8063, hsa-miR-8064, hsa-miR-8066, hsa-miR-8069, hsa-miR-8070, hsa-miR-8073, hsa-miR-8077, hsa-miR-8080, hsa-miR-8081, hsa-miR-8083, hsa-miR-8085, hsa-miR-8087, hsa-miR-8088, hsa-miR-8485, hsa-miR-874-3p, hsa-miR-875-3p, hsa-miR-876-3p, hsa-miR-877-3p, hsa-miR-877-5p, hsa-miR-885-5p, hsa-miR-887-5p, hsa-miR-888-3p,
hsa-miR-888-5p, hsa-miR-889-3p, hsa-miR-892c-5p, hsa-miR-9-3p, hsa-miR-9-5p, hsa-miR-920, hsa-miR-921, hsa-miR-922, hsa-miR-924, hsa-miR-92a-1-5p, hsa-miR-92a-2-5p, hsa-miR-92a-3p, hsa-miR-92b-3p, hsa-miR-93-3p, hsa-miR-93-5p, hsa-miR-935, hsa-miR-937-5p, hsa-miR-938, hsa-miR-939-3p, hsa-miR-939-5p, hsa-miR-940, hsa-miR-941, hsa-miR-942-3p, hsa-miR-942-5p, hsa-miR-943,
hsa-miR-944, hsa-miR-9500, hsa-miR-96-5p, hsa-miR-98-3p, hsa-miR-98-5p, hsa-miR-99a-5p, hsa-miR-99b-5p

microRNA set: Spliceosome
